Gene set: MP_ABNORMAL_INTERNODE_MORPHOLOGY
Species: Mus musculus
Database: MSigDB 2026.2.Mm, Mammalian Phenotype Ontology
Description: any structural anomaly of the intervening axon segment that is located between the juxtaparanodes and is surrounded by a single compact myelin sheath
Exact source: MP:0010738

Members (7):
- Xk (X-linked Kx blood group antigen, Kell and VPS13A binding protein)
- Prx (periaxin)
- Cfap276 (cilia and flagella associated protein 276)
- Kel (Kell metallo-endopeptidase)
- Hspg2 (perlecan (heparan sulfate proteoglycan 2))
- Epb41l3 (erythrocyte membrane protein band 4.1 like 3)
- Mme (membrane metallo endopeptidase)
